# MP_DECREASED_AGGRESSION_TOWARDS_MALE_MICE

Organism: Mus musculus
Source: MSigDB 2026.2.Mm, Mammalian Phenotype Ontology

when compared to controls, subjects exhibit less than normal level of domineering, assaultive posture and/or hostile physical action towards male mice

Members (18):
Drd2, Apba2, Nos1, Cyp19a1, Pten, Esr1, Gria1, Trpc2, Gabrb3, Gng8, Lsamp, Cdh2, Mc5r, Kirrel3, Vmn2r53, Gad2, Grn, Crebbp

Exact source: MP:0003862
